Gene set: PMC6533083-elife-44306-supp4.xlsx-Table S4-Supplementary File 4 PAX8 Gene Signature Expression PAX8
Species: Homo sapiens
Database: Enrichr library Rummagene transcription factors
Study: PMC6533083
Set type: gene sets mined from supplementary tables of open-access papers
Resource: https://rummagene.com/

Genes (193):
ADAMTS9, SLC7A2, FOLH1B, DOC2B, KCNJ16, TSC22D3, LAMA1, SPOCK2, RASL10A, TMEM169, ALPL, HLA-DMB, REN, PKDCC, HGD, EPHA1, TMEM252, CLGN, LYPD1, DLGAP1, MSANTD3-TMEFF1, CPNE4, LRRN4, GPM6A, SLC26A7,
LGR5, OSBPL3, SIAH3, LPAR1, FOLH1, SERTM1, ST6GAL1, TMPRSS15, KCNIP1, RNF144A, TMOD1, ANKRD6, IGFBP2, JADE3, CFTR, TBC1D10C, TPK1, FBLN7, GPRC5B, LAMA2, PLEKHG1, FER1L6, BCL7A, SLC26A2, LRCH2,
PODN, PNOC, ITGB3, HAPLN3, SACK1A, BMP7, TMEFF1, CXCR4, CYRIA, DPP4, SOX7, LMO3, RCSD1, MAMDC2, UPK1B, RAB11FIP4, GH2, FOXI3, PRSS3, MAP7, CLEC18B, GRB10, PRKY, GRB7, ABCA4,
HKDC1, CLDN1, PRSS1, GH1, PRKX, EHF, PPP1R14C, FAM81A, IRF8, KLHL14, CCDC146, FYB2, TSHR, PLCH1, RASEF, PRSS2, LEMD1, CTTNBP2, CSHL1, DLGAP3, ZNF185, SYK, PTPN7, NKX2-1, TPO,
CA12, PSAT1, DAPP1, LHX1, FGF18, SCN4B, PCLAF, GLDC, ID1, NOX4, ATP2B2, CYP2S1, OPN3, CCDC88C, HES2, GRAMD1B, DHRS2, RNF180, KISS1, NRARP, CSH1, ADAMTS18, SPON1, PIK3AP1, GSTA1,
FILIP1, IL1R2, TSPAN1, CLEC18A, NMNAT2, SST, EPN3, DCDC2, GSTA5, GSTA3, GRIN2A, UGT8, CLDN16, CRNN, SORCS1, PLCG2, COL28A1, GSTA2, FGD4, ELN, CECR2, ESRRG, TLL2, ARNT2, CENPV,
KLRG2, HMMR, LCK, GBX2, TRHDE, ENPP3, MAL, PDE1B, EPCAM, RESF1, NCAM1, AKAP6, SLC14A2, MBOAT1, CLEC18C, DEPDC1B, GCNT4, HCAR1, NMU, DNMT3B, DMBX1, SP8, POLR3G, SEMA5B, KCNJ5,
AMIGO2, RNF144B, KIAA0040, SERPINA5, PBK, MUSK, PRSS3P2, CSH2, EPS8L1, DIRAS2, RASL12, TIPE1, DSC2, CHRDL1, PIF1, RAP1GAP, ASAP2, FAM135B
